peroxidase inhibitor activity
Mus musculus, Gene Ontology annotations

Binds to and stops, prevents or reduces the activity of peroxidase.

Identifier: GO:0036479
Parent terms: is a enzyme inhibitor activity
Aspect: molecular function
Evidence codes: IDA direct assay; IEA electronic annotation; ISO sequence orthology

Genes annotated directly (3):
- Cp (ceruloplasmin): enables, IDA (has input Mpo) PMID:23306200
- Lrrk2 (leucine-rich repeat kinase 2): enables, IEA; ISO
- Hdac6 (histone deacetylase 6): enables, IEA; ISO
